Organism: Saccharomyces cerevisiae S288C
Source: Gene Ontology annotations
Aspect: biological process
Evidence codes: IDA direct assay; IEA electronic annotation; IGI genetic interaction; IMP mutant phenotype; IPI physical interaction

Genes annotated directly (14):
- AFB1 (Afb1p): involved in, IGI with BAR1 PMID:24121774; IGI with STE6 PMID:24121774; IGI with STE2 PMID:24121774; IMP PMID:24121774
- CDC24 (Rho family guanine nucleotide exchange factor CDC24): involved in, IMP PMID:9428768
- CDC36 (CCR4-NOT core subunit CDC36): involved in, IMP PMID:2111445
- CDC39 (CCR4-NOT core subunit CDC39): involved in, IMP PMID:2099190
- DHH1 (DExD/H-box ATP-dependent RNA helicase DHH1): involved in, IMP PMID:18182159
- FAR1 (cyclin-dependent protein serine/threonine kinase inhibiting protein FAR1): involved in, IMP PMID:10087263; IMP PMID:7490290
- FIG2 (Fig2p): involved in, IMP PMID:42059867
- FPK1 (serine/threonine protein kinase FPK1): involved in, IMP PMID:11337509; IEA
- FUS3 (mitogen-activated serine/threonine-protein kinase FUS3): involved in, IDA PMID:15620357; IEA
- KIN82 (putative serine/threonine protein kinase KIN82): involved in, IMP PMID:11337509; IEA
- KSS1 (mitogen-activated serine/threonine-protein kinase KSS1): involved in, IDA PMID:8668180; IDA PMID:8918885; IEA
- STE20 (mitogen-activated protein kinase kinase kinase kinase STE20): involved in, IPI with STE4 PMID:9428767
- STE4 (G protein subunit beta): involved in, IMP PMID:10087263; IMP PMID:12660244; IDA PMID:9428767; IPI with STE20 PMID:9428767; 1 more
- STE7 (mitogen-activated protein kinase kinase STE7): involved in, IDA PMID:8668180

Further genes annotated to more specific terms (6):
- CCW12 (Ccw12p)
- AGA2 (Aga2p)
- SAG1 (Sag1p)
- GRR1 (SCF ubiquitin ligase complex subunit GRR1)
- AGA1 (Aga1p)
- OPY2 (Opy2p)

GO term: response to pheromone triggering conjugation with cellular fusion
Any process that results in a change in state or activity of a cell or an organism (in terms of movement, secretion, enzyme production, gene expression, etc.) as a result of a pheromone stimulus that positively regulates the process of conjugation with cellular fusion. An example of this process is found in Saccharomyces cerevisiae.
Identifier: GO:0000749
Parent terms: is a cellular response to pheromone
Regulates: positively regulates conjugation with cellular fusion
Child terms with annotated genes: mitotic cell cycle G1 arrest in response to pheromone (3); agglutination involved in conjugation with cellular fusion (4)
